Disease: 15q11.2 microdeletion syndrome
Species: Homo sapiens
Database: Orphanet rare diseases and associated genes
Description: 15q11.2 microdeletion syndrome is a rare partial autosomal monosomy with a variable phenotypic expression and reduced penetrance associated with an increased susceptibility to neuropsychiatric or neurodevelopmental disorders including delayed psychomotor development, speech delay, autism spectrum disorder, attention deficit-hyperactivity disorder, obsessive-compulsive disorder, epilepsy or seizures. It may also include mild non-specific dysmorphic features (such as dysplastic ears, broad forehead, hypertelorism), cleft palate, neurological and neuroimaging abnormalities (such as ataxia and muscular hypotonia).
Identifier: ORPHA:261183
Parent terms: is a Partial deletion of the long arm of chromosome 15 syndrome

Associated genes (3):
- NIPA1 (NIPA magnesium transporter 1): role in the phenotype, PMID:25689425
- NIPA2 (NIPA magnesium transporter 2): role in the phenotype, PMID:25689425
- TUBG1 (tubulin gamma 1): role in the phenotype, PMID:25689425
